# MP_LUNG_SITUS_INVERSUS

Organism: Mus musculus
Source: MSigDB 2026.2.Mm, Mammalian Phenotype Ontology

anomaly in the asymmetry of the lung such that lung lobes on both the left and right side have the morphology normally seen on the opposite side of the body

Members (15):
Anks6, Ccdc40, Cfap45, Ciroz, Dnaaf4, Dnah5, Dnai1, Foxj1, Invs, Megf8, Mgrn1, Mns1, Mosmo, Odad4, Zic3

Exact source: MP:0010854
